cyclic nucleotide transport
Gallus gallus, Gene Ontology annotations

The directed movement of a cyclic nucleotide, any nucleotide in which phosphate group is in diester linkage to two positions on the sugar residue, into, out of or within a cell.

Identifier: GO:0070729
Parent terms: is a nucleotide transport
Child terms with annotated genes: cAMP transport (1); cGMP transport (1); cyclic-GMP-AMP transmembrane import across plasma membrane (4)
Aspect: biological process
Evidence codes: IEA electronic annotation; ISS sequence or structural similarity

Genes annotated directly (1):
- ABCC1 (ATP binding cassette subfamily C member 1): involved in, IEA; ISS

Further genes annotated to more specific terms (5):
- LRRC8A (leucine rich repeat containing 8 VRAC subunit A)
- SHOC2 (SHOC2, leucine rich repeat scaffold protein)
- ABCC5 (ATP binding cassette subfamily C member 5)
- LOC107056693 (uncharacterized LOC107056693)
- SLC19A1 (solute carrier family 19 member 1)
